# HSFX2 (heat shock transcription factor family, X-linked 2)

Organism: Homo sapiens
Source: ChEA3 tissue library, lung
Content: genes co-expressed with the factor in samples of this tissue

Co-expressed genes (300):
CH17-223I5.1, OR51A5P, RBM22P6, AGGF1P10, EDDM3A, RP11-98P2.1, TRMT112P4, TRIM64C, DRD5P1, ANKRD30BP1, AC092013.1, RP11-211A18.1, CABP5, OR1I1, ELOCP32, NUTF2P5, OR8J2, RP11-503I22.2, FAM187B, RP11-261B23.2, MTCYBP28, OR6C75, TPT1P8, MTND4P8, RP3-329A5.1,
RP11-1180F24.1, MARK2P11, GUCY2EP, NLRP13, OR2M7, GLYATL1P2, OR2W4P, FKBP1B, ZNF317P1, PLAAT1, FARSBP1, GSTA6P, GIMAP3P, H1-6, RP11-142C4.4, OR2T7, NT5M, TRIM49, NAT8B, PA2G4P2, TPT1P4, DRD5, CDH20, NLRP9P1, RP13-395E19.4,
SCGB1C1, RP11-366M4.6, THAP12P3, FAM90A4P, CTD-3092A11.3, INKA1, ADAM30, TMEM91, SNCA, SPX, MAX, AC093616.4, BPIFB3, RGS6, ADAM24P, LIMS3, PVALB, P2RX1, PTP4A2P2, ZMYND12, DDX11L16, RP3-435K13.1, PRAMEF30P, CA2, LAMP5,
LIPC, DADB-110M10.7, XXBAC-BPG32J3.19, SNN, SCGB1C2, CTD-2193P3.1, HBQ1, RP11-480G3.1, MLH3, TMEM185A, TRBV7-5, AVPR1A, LY6G6F, AQP10, ALOX12, RPL5P21, RP3-481A17.1, MAS1LP2, PPBPP2, PTCRA, GPX1P1, ST3GAL3, ENKUR, OR4R2P, TMEM40,
AC009963.6, GMPR, CRYL1, TPTE2P4, TMEM140, CAPN11, MIR1199, DAPP1, RUFY1, DEFB123, TNNC2, AC007906.1, ANKRD55, AC004074.4, MORC1, OR5D13, DAMA-236L13.19, GP9, FAM30C, CMTM5, NAT8, TUBA8, CTC-435M10.3, LL22NC03-22A12.9, RSPH14,
ATL1, PF4, RP11-142C4.5, OR9M1P, MPP1, NCOA4, DDX11L5, RGS10, ACRBP, GRAP2, ASS1P1, LAMTOR1, LDLRAP1, MPIG6B, CLEC1B, SMIM3, NXPE4, XXBAC-BPG32J3.20, MAP3K7CL, GP6, CXCR2P1, RP11-483E23.3, MED12L, RP1-305B16.3, UGT2B28,
RP11-434I12.5, RP11-536C10.11, IGLV10-67, ITGA2B, RP11-366M4.14, MMD, PGRMC1, RP3-370M22.8, RPL17P12, METTL21EP, SLC8A3, CPNE5, LYPLAL1, PIP4P2, HBE1, TM6SF1, LY6G6D, XK, PCP2, CAVIN2, OR5M1, TREML1, GFI1B, GATA1, LGALS12,
ARHGAP42P1, RAB4A, THEM5, RP11-137N23.1, TRIM40, P2RY12, ACSBG1, OR2B6, GPR55, DYTN, CFAP161, MTND1P30, SNAP23, TRIM51FP, GAPDHP56, GNAZ, CETP, OR2B2, GNG8, CLUHP4, PXT1, CPNE4, NFE2, FABP12P1, RBISP1,
RP11-550F7.1, AGBL5, SPDYC, MINDY1, GUCY1B1, EHD3, MARCHF2, SELP, TMEM50A, GPX1, LACRT, CAMTA1, HEXIM2, DUSP22, BBLN, CHADL, GNG11, OR5K4, CTD-2014N11.3, LSMEM1, TRIM10, LL22NC03-80A10.11, GASK1A, PPBP, ARHGAP6,
TUBB1, AC006116.27, KIF2A, OR8B4, TSPAN2, ZCCHC17, OR4K17, NT5C3AP1, DDX11L2, RP11-578F21.9, TSPAN33, RAB37, RP11-463C8.5, BEND2, MFSD2B, EFHC2, XPNPEP1, RHCE, RP11-284H12.1, RGS18, DCLRE1A, AKAP19, GP1BA, PRKAR2B, CATSPER1,
RP11-578C11.2, SMIM5, ANO7L1, RSL24D1P5, CCT6A3P, GLYATL1, MTFR1L, DDX11L1, LY6G5C, SH3BGRL, OST4, CCDC175, MTHFD2L, PDE6H, ALAS2, DIMT1, VAMP7, CFAP53P1, HNRNPA3P9, PRR23B, JSRP1, EMC3, SVIP, ADAM20P2, ARPC1B,
LIMS1, HEMGN, OR7E93P, PDZK1IP1, WHAMMP2, MFSD1, MYL4, SEPTIN4, ZNF185, RP11-313I2.8, FRMD3, TMCC2, MIGA2, BANK1, GABARAPL2, GH1, AP000705.8, TRBV25OR9-2, VWA8, NDUFAF3, GLYATL1P1, RP3-468K18.7, GET1, PRIMPOL, TXNL4B
